Organism: Homo sapiens
Source: ChEA3 tissue library, fibroblast
Content: genes co-expressed with the factor in samples of this tissue

Co-expressed genes (300):
PCMTD1 RAB6D RPL31P11 PAM ACCS SNX9 CYBRD1 FIMP1 ALDH3A2 CAMK2A MTMR1 STS RP11-467I20.3 DNAJC8P1 ZNF579 HBG1 TEKT3 MDFIC CHCHD2P6 NBR1 P4HA3 RHOQ ART4 CDC14B RECK
ADAM3A NENF IL11RA C6orf89 SNTG1 WSCD2 RP11-157J24.1 ATP8B2 MTURN THTPA AP000281.1 LRRN4CL TUSC1 EPB41L1 FBXL12 PTGDR2 RPL13AP17 CTSO MYO1D RIPK3 ZCCHC24 MOXD1 XG DYNLL2 CNTN3
AIDA VGLL3 CCDC80 STAT6 RNF11 KCNK2 CD99L2 ZC3H15 TBC1D2B MXRA7 SETD7 THBS2 AHNAK2 MAN2B2 CCT6B PGRMC2 PLPP3 TMEM119 MYO1E HTRA1 BMPER SH2D4A MIMS2 ZMAT3 PPP3CB
ESYT2 ST6GALNAC6 UBL3 IL17RA RP11-254G11.1 PTGFR SEMA3C CELF2 MYO1B MTPN RAD23B OPTN ZBTB47 RPS6KA2 SLIT3 FYN ZBTB7A CCNY PEA15 BEND7P1 THY1 VIT NFATC4 OR7E156P OR7E29P
FAM20B SLC49A3 CTC-543D15.1 SPINK1 TIMP2 DPP4 TMEM47 FBLN2 LAMP1 RP11-561B11.2 SH3D19 MTND6P6 ZDHHC7 NFIX LAMB2 GNS JDP2 PRDM6 TCAF1 ARNT MMP2 C1orf21 SAP30L LAMA4 FKBP9
GBE1 CALCOCO1 KIF13A LYNX1 NPAS2 MR1 D2HGDH CD109 SNX33 SIRPA RAB3GAP1 CYTH3 KANK2 ATP11B LRP10 KHNYN CLMP JAK1 MBD2 DCAF6 MBTPS1 FAM221B ADAM33 DAB2 NDFIP1
SPATA18 IL1R1 METRNL SLC2A12 KIF1C ACVRL1 PINK1 TGFBR3 PRRX1 SASH1 SLC44A1 SNX19 VEGFB ZBTB4 RP11-611L7.2 ZHX3 RETSAT HEBP2 FN1 PARVA TTC7A RP11-367E12.4 FAM3C H6PD TPT1
SYNC LOXL4 VSTM4 NEK6 ITGB5 DSE EFEMP1 FBN1 TK2 CCNG2 TCFL5 KRT17P8 HGSNAT TMEM140 SNX18 AC092881.1 WASHC2A RP11-763B22.11 TWIST2 KCNS2 YAP1 COPZ2 IFFO1 PNMA8B ANKRD13A
SVEP1 EVC GPNMB DDR2 PEX14 TM9SF3 DAAM2 GAS1 CCN5 APLP2 ECM2 PCYT1A PRUNE2 CASKIN1 SWAP70 PDGFRB GNG12 APOL3 GREM2 AKR1C3 TBC1D9B BIVM-ERCC5 PLEKHO2 ITGBL1 C1RL
THNSL2 RBL2 ADAMTS5 CREG1 KCNK15 IGFBP3 TMEM98 CCDC92 AC073264.6 EFR3A TRIOBP NMT1 GTPBP8 COL16A1 SLFN5 AHNAK PDE4DIP SCARB2 LCNL1 PI4K2A TRAF3 RCAN2 MEDAG HDLBP ARHGEF25
FAM8A1 RASSF8 MAN1A1 ZMYND11 MARCHF8 C19orf12 MME DNASE2 COL8A2 SGCD CBX7 LRP1 VSIR PLET1 COL12A1 ZDHHC20 ATP8B1 AKR1C2 TOLLIP PLA2G7 PLSCR4 HHIPL1 TRAK2 VAT1 RNF141
CBLN3 USP25 TMEM167B STON1 PLEKHM2 LAYN TRAK1 ISLR SEPTIN9 CNOT12 EMILIN2 TGFBR2 PLAC9 RBMS1 SLC9A7 MRC2 LAMC1 ADAMTSL1 KAT2B NDST1 FAABTP MFAP5 MARK4 EBF3 SHOX2

Transcription factor: CREBL2 (cAMP responsive element binding protein like 2)
